TCELL CYTOKINE REPRESSED
Homo sapiens, SignatureDB (Staudt laboratory)

Genes (38):
- ADA
- BMF
- CAMK4
- CCR7
- CD27
- CDC25B
- CYTH4
- DPEP2
- EPHB6
- F5
- EEIG1
- FYB1
- GRAMD1A
- H2AC6
- HVCN1
- ID3
- IL24
- ITGAX
- ITGB7
- ATOSA
- KLRC4
- LGMN
- IRAG2
- NLRP1
- PASK
- PBXIP1
- PDCD4
- PMS2
- PTPRN2
- RPS15A
- SELL
- SORL1
- STK38
- TCF7
- TRIB2
- TSC22D3
- VNN2
- ZFP36L2
